microRNA set: MORF4L1
Species: Homo sapiens
Database: miEAA, NPInter mature

microRNAs (109):
- hsa-miR-142-3p
- hsa-miR-106b-3p
- hsa-miR-545-3p
- hsa-miR-543
- hsa-miR-593-3p
- hsa-miR-4313
- hsa-miR-519a-3p
- hsa-miR-885-3p
- hsa-miR-29a-5p
- hsa-miR-302b-3p
- hsa-miR-497-3p
- hsa-miR-15a-3p
- hsa-miR-340-3p
- hsa-miR-548c-3p
- hsa-miR-33b-3p
- hsa-miR-520a-3p
- hsa-miR-141-3p
- hsa-miR-921
- hsa-miR-6835-3p
- hsa-miR-3148
- hsa-miR-520g-3p
- hsa-miR-3185
- hsa-miR-452-3p
- hsa-miR-548n
- hsa-miR-519c-3p
- hsa-miR-211-5p
- hsa-miR-649
- hsa-miR-3143
- hsa-miR-195-3p
- hsa-miR-3128
- hsa-miR-3163
- hsa-miR-646
- hsa-miR-367-3p
- hsa-miR-520d-3p
- hsa-miR-570-3p
- hsa-miR-200a-3p
- hsa-miR-519b-3p
- hsa-miR-1909-3p
- hsa-miR-219a-2-3p
- hsa-miR-20b-3p
- hsa-miR-139-3p
- hsa-miR-642a-5p
- hsa-miR-520e-3p
- hsa-miR-223-3p
- hsa-miR-556-3p
- hsa-miR-193b-3p
- hsa-miR-203a-3p
- hsa-miR-3171
- hsa-miR-9-3p
- hsa-miR-103a-2-5p
- hsa-miR-520c-3p
- hsa-miR-519d-3p
- hsa-miR-186-3p
- hsa-miR-656-3p
- hsa-miR-373-3p
- hsa-miR-302d-3p
- hsa-miR-15b-5p
- hsa-miR-330-3p
- hsa-miR-16-1-3p
- hsa-miR-20a-3p
- hsa-miR-302e
- hsa-miR-551b-3p
- hsa-miR-708-3p
- hsa-miR-2117
- hsa-miR-505-3p
- hsa-miR-200c-3p
- hsa-miR-515-3p
- hsa-miR-520b-3p
- hsa-miR-15b-3p
- hsa-miR-28-3p
- hsa-miR-210-3p
- hsa-miR-302c-3p
- hsa-miR-1179
- hsa-miR-17-3p
- hsa-miR-3174
- hsa-miR-495-3p
- hsa-miR-106a-3p
- hsa-miR-424-5p
- hsa-miR-3120-3p
- hsa-miR-200a-5p
- hsa-miR-573
- hsa-miR-5688
- hsa-miR-519e-3p
- hsa-miR-526b-3p
- hsa-miR-548t-5p
- hsa-miR-338-3p
- hsa-miR-3133
- hsa-miR-1282
- hsa-miR-93-3p
- hsa-miR-1226-3p
- hsa-miR-424-3p
- hsa-miR-2278
- hsa-miR-372-3p
- hsa-miR-421
- hsa-miR-634
- hsa-miR-204-5p
- hsa-miR-96-3p
- hsa-miR-1271-5p
- hsa-miR-302a-3p
- hsa-miR-503-3p
- hsa-miR-4310
- hsa-miR-520h
- hsa-miR-371a-3p
- hsa-miR-29b-2-5p
- hsa-miR-107
- hsa-miR-615-3p
- hsa-miR-3139
- hsa-miR-590-3p
- hsa-miR-942-5p
